GO term: poly(A)-specific ribonuclease activity
Species: Candida parapsilosis CDC317
Database: Gene Ontology annotations
Description: Catalysis of the exonucleolytic cleavage of poly(A) to 5'-AMP.
Identifier: GO:0004535
Synonyms: poly(A)-specific RNase activity
Parent terms: is a 3'-5'-RNA exonuclease activity
Aspect: molecular function
Evidence codes: IEA electronic annotation

Genes annotated directly (2):
- CCR4 (CCR4-NOT core exoribonuclease subunit): enables, IEA
- POP2 (CCR4-NOT core DEDD family RNase subunit): enables, IEA
